GO term: acetylpyruvate hydrolase activity
Species: Canis lupus familiaris
Database: Gene Ontology annotations
Description: Catalysis of the reaction: acetylpyruvate + H2O = acetate + H+ + pyruvate.
Identifier: GO:0018773
Parent terms: is a hydrolase activity, acting on carbon-carbon bonds, in ketonic substances
Aspect: molecular function
Evidence codes: IBA biological aspect of ancestor; IEA electronic annotation

Genes annotated directly (1):
- FAHD1 (FAH domain containing oxaloacetate decarboxylase 1): enables, IBA; IEA
